Organism: Caenorhabditis elegans
Source: WormEnrichr library PPI Hubs BioGRID 2018
Set type: interaction partners of the named gene

Genes (14):
T22F3.2, pie-1, sec-15, F32A11.1, prp-8, fau-1, tra-4, pop-1, F55A11.1, nasp-1, asp-2, mep-1, lin-53, unc-37

Gene list: hda-1
